NONHSAG042524
Homo sapiens, miEAA, NPInter precursor

microRNAs (3):
hsa-mir-122 hsa-mir-150 hsa-mir-320a
